# cell-substrate junction assembly

Organism: Danio rerio
Source: Gene Ontology annotations
Aspect: biological process
Evidence codes: IBA biological aspect of ancestor

The aggregation, arrangement and bonding together of a set of components to form a junction between a cell and its substrate.

Genes annotated directly (1):
- fn1a (fibronectin 1a): involved in, IBA

Further genes annotated to more specific terms (2):
llgl2 plecb

Identifier: GO:0007044
Parent terms: is a cell junction assembly; is a cell-substrate junction organization
Child terms with annotated genes: hemidesmosome assembly (2)
